positive regulation of non-canonical NF-kappaB signal transduction
Bos taurus, Gene Ontology annotations

Any process that activates or increases the frequency, rate or extent of the non-canonical NF-kappaB cascade.

Identifier: GO:1901224
Synonyms: activation of non-canonical NF-KB signaling; activation of noncanonical NF-kappaB signaling; activation of noncanonical nuclear factor kappaB (NF-kappaB) pathway; positive regulation of NIK/NF-kappaB cascade; positive regulation of NIK/NF-kappaB signaling; positive regulation of non-canonical NF-KB signaling
Parent terms: is a regulation of non-canonical NF-kappaB signal transduction; is a positive regulation of intracellular signal transduction
Regulates: positively regulates non-canonical NF-kappaB signal transduction
Aspect: biological process
Evidence codes: IBA biological aspect of ancestor; IEA electronic annotation; IMP mutant phenotype; ISS sequence or structural similarity

Genes annotated directly (8):
- NMI (N-myc and STAT interactor): involved in, IEA; ISS
- PHB1 (prohibitin 1): involved in, ISS
- PHB2 (prohibitin 2): involved in, ISS
- PRL (prolactin): involved in, IMP (part of positive regulation of phagocytosis) PMID:21843629
- SASH1 (SAM and SH3 domain containing 1): involved in, IBA
- SHARPIN (SHANK associated RH domain interactor): involved in, IBA
- TCIM (transcriptional and immune response regulator): involved in, ISS; IEA
- TRIP6 (thyroid hormone receptor interactor 6): involved in, ISS; IBA; IEA

Genes annotated directly: involved in, IEA (21):
VCP, AGO3, IL1B, C1QTNF4, TNFSF11, IFI35, TRIM26, IL18R1, EIF2AK2, TNFRSF11A, TRIM55, AGER, NOD1, ADISSP, LRRC19, TRIM56, PYCARD, NOD2, TNFSF14, LAPTM5, RBCK1
